Organism: Canis lupus familiaris
Source: Gene Ontology annotations
Aspect: molecular function
Evidence codes: IBA biological aspect of ancestor; IEA electronic annotation

Genes annotated directly (1):
- CAD: enables, IEA; IBA

GO term: aspartate carbamoyltransferase activity
Catalysis of the reaction: L-aspartate + carbamoyl phosphate = N-carbamoyl-L-aspartate + H+ + phosphate.
Identifier: GO:0004070
Parent terms: is a carboxyl- or carbamoyltransferase activity
